Organism: Xenopus tropicalis
Source: Alliance of Genome Resources disease annotations
Evidence codes: IEA electronic annotation

Associated genes (2):
- alas2 (5'-aminolevulinate synthase 2): marker via orthology, IEA based on ALAS2 (Hsa)
- hmbs (hydroxymethylbilane synthase): implicated via orthology, IEA based on HMBS (Hsa), Hmbs (Mmu); IEA based on HMBS (Hsa)

Disease: acute intermittent porphyria
An autosomal dominant porphyria that is due to a deficiency of HYDROXYMETHYLBILANE SYNTHASE in the LIVER, the third enzyme in the 8-enzyme biosynthetic pathway of HEME. Clinical features are recurrent and life-threatening neurologic disturbances, ABDOMINAL PAIN, and elevated level of AMINOLEVULINIC ACID and PORPHOBILINOGEN in the urine.
Identifier: DOID:3890
Synonyms: acute intermittent porphyrias; AIP; AIP - acute intermittent porphyria; hydroxymethylbilane synthase deficiency; PBGD deficiencies; PBGD Deficiency
Parent terms: is a acute porphyria; is a Hepatic Porphyrias
